Bifid epiglottis
Homo sapiens, Human Phenotype Ontology gene annotations

A midline anterior-posterior cleft of the epiglottis that involves at least two-thirds of the epiglottic leaf. It is a useful feature for clinical diagnosis because it appears to be very rare in syndromes other than Pallister-Hall-Syndrome and is also rare as an isolated malformation.

Identifier: HP:0010564
Parent terms: is a Abnormal epiglottis morphology

Genes with this phenotype in their diseases (7):
- DYNC2I1 (dynein 2 intermediate chain 1): Short rib-polydactyly syndrome, Verma-Naumoff type (ORPHA:93271, occasional)
- WDR35 (WD repeat domain 35): Short rib-polydactyly syndrome, Verma-Naumoff type (ORPHA:93271, occasional)
- DYNC2I2 (dynein 2 intermediate chain 2): Short rib-polydactyly syndrome, Verma-Naumoff type (ORPHA:93271, occasional)
- GLI3 (GLI family zinc finger 3): Pallister-Hall syndrome (ORPHA:672, occasional); Pallister-Hall syndrome (OMIM:146510, 13/18)
- IFT80 (intraflagellar transport 80): Short rib-polydactyly syndrome, Verma-Naumoff type (ORPHA:93271, occasional)
- DYNC2H1 (dynein cytoplasmic 2 heavy chain 1): Short rib-polydactyly syndrome, Verma-Naumoff type (ORPHA:93271, occasional)
- FOXE1 (forkhead box E1): Bamforth-Lazarus syndrome (OMIM:241850, 2/7)
